# Neutral lipid storage disease with myopathy

Organism: Homo sapiens
Source: Enrichr library Rare Diseases GeneRIF Gene Lists
Set type: genes associated with a disease
Resource: https://www.ncbi.nlm.nih.gov/gene/about-generif

Genes (9):
ABHD5, CPT2, ETFA, ETFB, ETFDH, ICAM1, PNPLA2, SLC22A5, TNF
